Drugs and their targets in the Therapeutic Target Database (DSigDB)
Organism: Homo sapiens

15-isobutyrylmiguanin: inhibitor of RELA
gliotoxin: inhibitor of RELA
miller-9Z-enolide: inhibitor of RELA
Calaxin: inhibitor of RELA
CHEMBL191179: inhibitor of RELA
CHEMBL257234: inhibitor of RELA
CHEMBL271669: inhibitor of RELA
Caffeic acid phenethyl ester: inhibitor of RELA
Velcade(Bortezomib): inhibitor of RELA
CHEMBL433971: inhibitor of RELA
5H-quinolino[8,7-c][1,2]benzothiazine 6,6-dioxide: inhibitor of RELA
CHEMBL429599: inhibitor of RELA
N-Acetyl-L-cysteine: inhibitor of RELA
DITHIANE DIOL: inhibitor of RELA
CHEMBL205620: inhibitor of RELA
2-Amino-N-quinolin-8-yl-benzenesulfonamide: inhibitor of RELA
7-hydroxycostunolide: inhibitor of RELA
miller-9E-enolide: inhibitor of RELA
CHEMBL189428: inhibitor of RELA
CHEMBL425948: inhibitor of RELA
parthenolide: inhibitor of RELA, IKBKB
AGN-PC-073RIJ: inhibitor of REN
Remikiren: inhibitor of REN; drug s of REN
1-Methyl-2-Oxy-5,5-Dimethyl Pyrrolidine: inhibitor of REN
CHEMBL386635: inhibitor of REN
2-Methyl-3-(2-Aminothiazolo)propanal: inhibitor of REN
Aliskiren: inhibitor of REN; drug s of REN
CHEMBL291365: inhibitor of REN
CHEMBL267446: inhibitor of REN
3-Methyl-1-butanol: inhibitor of REN
CHEMBL386300: inhibitor of REN
ENALKIREN: inhibitor of REN
3-phenylpropane-1,2-diol: inhibitor of REN
2-Cyclopropylmethylenepropanal: inhibitor of REN
CHEMBL1276275: inhibitor of REN
AGN-PC-002LXJ: inhibitor of REN
AGN-PC-073RIW: inhibitor of REN
AGN-PC-0J28Y2: inhibitor of REN
CHEMBL1276276: inhibitor of REN
Zankiren: inhibitor of REN
